Organism: Homo sapiens
Source: ChEA3 tissue library, all tissues
Content: genes co-expressed with the factor in samples of this tissue

Co-expressed genes (300):
MAP3K1, DOCK10, LL0XNC01-16G2.1, AC013264.1, CXCR4, CYTH1, MCL1, DOCK2, CLK1, PTPRC, BIN2, IL18R1, CBX7, IKZF1, NCKAP1L, HDC, SASH3, BTG1, PPTC7, CPA3, MICD, KLRB1, CLC, VN1R110P, USP8P1,
DDX3X, MBNL1, CYLD, ITGA4, TNFAIP3, ETS1, SLFN5, GPR174, IL7R, STK4, RESF1, RBL2, WIPF1, HECA, ACTR2, RP11-488L18.4, GNA13, TRAPPC10, RASSF5, LCP1, DOCK8, NR3C1, PARVG, GVINP1, ACTR3,
ANKRD44, ATM, HCLS1, FAM107B, RP13-93L13.1, CREBRF, ELF1, KLF13, NFKBIA, TMC8, DOCK11, PCNX1, GIMAP6, HSBP1L1, DPP8, PPP1R15A, CSGALNACT2, EDRF1, ARHGAP30, P2RY10, IL16, SP3, UHRF2, NLRC5, ATXN7,
MYCBP2, SF3B1, H4C8, AKAP13, LNPEP, ARHGAP45, BACH1, NIN, TMIGD3, PTGER4, SRGN, SMCHD1, RASAL3, CD53, ZAP70, GPCPD1, PRKCH, SGPP1, CCDC88C, POLR1HASP, LRRC8C, ITSN2, CSRNP1, LY75, CRYBG1,
RNF149, MAP3K2, APBB1IP, AKNA, RNF169, TSPAN16, SAMHD1, DENND4C, TMC6, CD48, DIP2A, TRIP12, PIK3AP1, SMCR8, CYTIP, PCF11, ADCY7, KRT18P57, SLC12A6, RP11-95M15.2, VPS13C, GPR183, RP11-482L11.1, JAK1, MYO1G,
KLF6, PIK3CD, KDM2A, STK17B, FYB1, RP1-34B20.4, FES, ERAP1, PIK3CG, TRGC1, KDM7A, FLI1, EPC1, IL10RA, INPP5D, PSMB8, TMX4, TCF7, JUNB, UTRN, SPTY2D1, FNBP1, HNRNPA1P72, JAK2, MAP4K1,
RNF213, IL18RAP, NFKBIZ, ATP11B, SMG1, CTSS, TXNIP, EMB, NMRK1, STK17A, PCBP2P1, HLA-W, EVI2B, HIVEP2, IRAK4, TSC22D3, CTB-133G6.1, NIBAN1, MAP3K5, MSL2, TPT1, FTCDNL1, ZNF267, PPP1R2P1, SPATA2,
RSRP1, HIVEP1, TET2, ZFP36, TUT7, AHNAK, IFNGR1, TAGAP, USP15, ITGAL, PTPN22, RAP1A, PTPN6, PARP14, SRSF5, DGKA, CTD-2666L21.1, ARHGEF1, PCGF5, KBTBD2, BCL2, ZDHHC20, RP11-434I12.5, AHR, APAF1,
CAMK4, LPXN, DENND1C, HPS3, BTN3A3, TTC7A, RHOH, HLA-DMB, RAPGEF6, ACTBP6, LRRFIP1, RASA3, SYNE3, GIMAP4, MAP3K8, RASSF2, FOS, PLEKHF2, CD160, BAZ1A, NLRC3, RUNX2, CNTRL, DDX43, TAP1,
RP11-1396O13.2, TRAF3IP3, ELK4, CDC42SE1, SNRK, OR7E128P, RBM39, RASGRP2, P2RY8, CD247, ARHGAP9, GPR18, RAPGEF1, LYN, SPG11, XRN1, TEP1, AC093162.5, GLIPR1, KLF2, SORL1, RIN3, BIRC6, STAT6, PREX1,
SSH2, HIPK1, SAMD9, RUNX3, JMJD1C, STX16, PRDM2, KHNYN, ACAP1, ITPR2, PIK3IP1, SEPTIN1, RELT, DDX17, DEF6, PLCB2, TNKS2, LAPTM5, PELI1, RELCH, FBXL5, SMG1P2, PARP8, CD300C, SP100,
DYRK2, BICRAL, FMNL1, SUN2, PPP1R16B, OSBPL8, HLA-E, HLA-A, MYO9B, MEX3C, PTK2B, TRAT1, CLEC12A, IRAK3, ROCK1, CHST11, WDFY4, TAB2, CARD11, HERC1, BTG2, NUFIP2, CEPT1, CD3E, MBD2

Transcription factor: ZBTB1 (zinc finger and BTB domain containing 1)
